Transcription factor: ZNF443 (zinc finger protein 443)
Species: Homo sapiens
Database: ChEA3, Enrichr query co-occurrence library
Content: the 300 genes that most often appear with the factor in gene lists submitted for enrichment analysis

Co-occurring genes (298):
EGR1, AURKB, NCOA3, ZNF799, FOS, ZNF823, CADPS2, LRIG1, FANCA, THBS1, SMIM29, HOOK2, BHLHE40, DLEC1, CELSR1, DDIT4, ZNF14, DDR2, ABCA1, PGF, CDKN1A, MYC, ZNF117, FZD9, CTDSP2,
SERPINB8, VSIG2, PDE4DIP, TRAF3, PCDHB16, POLR1B, MKI67, SGK1, SOX4, DPYSL2, KLF12, ZNF709, ZNF441, IFIT3, RGS2, HECA, KCNMB3, ZNF440, TXNIP, GBP3, PXDN, HOOK1, KLF10, PDPK1, GADD45B,
JUN, GNPDA1, CCL2, PRIM2, ARHGAP42, RHOB, ID2, ZNF91, CPA4, CXCL10, IFIH1, CHEK2, FEM1C, ZNF627, MYB, DUSP6, DUSP12, IVNS1ABP, LMO7, LGALS1, ZNF43, SIPA1L2, NREP, ZNF700, ITM2C,
CXCR4, SMC2, ANTXR2, ARRDC4, ABCB1, UBE2T, LDLR, DLGAP5, UHRF1, ZNF493, ZNF681, ITGA6, IFI44, RHOU, PIGU, HMGB2, ZNF253, EFNA2, ASPM, HPGD, HBEGF, RESF1, HHAT, GADD45A, E2F8,
TNS3, KIF20B, BTG2, PRKCSH, ZNF260, EFNB2, ANXA1, LIFR, PTP4A3, PHLDA1, VCL, ZNF184, ZNF439, TNC, ID3, KNTC1, ANKRD36, COLEC11, SLC7A11, POLR2D, IFIT2, CCN2, BCL11A, CENPQ, KLF4,
RRM2, TP53INP1, ZNF416, FN1, FMO4, CHD6, TTK, SOCS2, ZNF93, GDF15, FGFR1, RGS18, IGF2BP3, CAV1, IER3, JUNB, BIRC3, TNFAIP3, ALCAM, GATD3, ZNF292, BAZ2B, PFKFB3, AUTS2, CITED2,
MTSS1, SLC7A5, CD68, CEMIP2, NR4A1, NFIB, MELTF, RAB31, KIF11, SORBS1, JAG1, GBP2, NCAPG, CHST15, DUSP5, SLC22A23, ATF3, ID1, TGIF1, ZNF420, ZNF136, CCNE2, TLR4, TGFBR3, SORL1,
SESN3, SESN1, ELL2, SOAT2, ZNF107, PRNP, CHD7, CDK6, IRS2, MSMO1, AKAP12, EGR2, JUP, ARRDC3, CYP1B1, ZNF248, ZNF519, IQGAP2, BACH2, TINAGL1, WNK1, ASNS, CCND2, CCND1, CCL5,
ITGB8, EPSTI1, FDFT1, ZNF595, MAFB, CCNA2, TENT5C, NAV2, ZFP30, DUSP4, ARID5B, SLC1A4, ZNF563, ZNF404, TRIB3, MAD2L1, ERI2, EGLN3, PLK2, POLR1G, PKN1, XK, LGALS3, CLU, BAMBI,
PSAT1, ZNF180, ZNF566, EFNA1, ETS1, POPDC1, MRPS7, MYLIP, CEBPD, LCOR, FOSL2, SLC2A3, PDE3B, PALLD, TPBG, BRCA1, PIK3R1, IDI1, NDRG1, ADRB2, IFI16, ZNF100, ZNF682, FLNB, AURKA,
CENPE, ERRFI1, PLXND1, GCH1, ETS2, LMNB1, ZNF551, FCGR2A, ZNF85, EPHA4, FAT4, VAV3, CA2, KMT2C, FZD1, EZH2, KLF2, CDC6, F2R, ENC1, TSC22D1, KLHL24, FAM43A, MRTFA, USP18,
CARMIL1, ZHX2, SNAI2, TMT1A, AHNAK, PTGS2, NMI, IFT70B, MLLT11, LEF1, CADM1, EFEMP1, RNF144A, NEDD9, ZNF331, ZNF160, ZNF571, ZNF302, ZNF254, ZNF680, OAS1, GPNMB, KDM5B
